SERPINA1
Homo sapiens, miEAA, miRTarBase mature

microRNAs (17):
hsa-miR-1249-5p, hsa-miR-1343-3p, hsa-miR-335-5p, hsa-miR-3529-5p, hsa-miR-379-5p, hsa-miR-4451, hsa-miR-4510, hsa-miR-4650-3p, hsa-miR-4690-5p, hsa-miR-6081, hsa-miR-6127, hsa-miR-6129, hsa-miR-6130, hsa-miR-6133, hsa-miR-6783-3p, hsa-miR-6797-5p, hsa-miR-6832-5p
